Organism: Homo sapiens
Source: ChEA3 tissue library, hematopoietic
Content: genes co-expressed with the factor in samples of this tissue

Co-expressed genes (300):
RP11-552E4.3, LRCOL1, BAIAP2L2, TFCP2, CUEDC1, MROH6, OSGEPL1, YPEL1, IGKJ3, CACYBPP3, TMEM214, NPAS1, SNX4, NOL3, AC008850.3, GS1-257G1.1, MGME1, BRMS1, IL16, WASHC2FP, CD300LB, GNE, BDNF, PLCB4, BIK,
SSX4, SSX4B, RP11-134F2.8, IGHV1OR15-1, RP11-294C11.4, IGHV1OR15-4, RP11-361C13.1, TEX38, SEPHS2, PACSIN1, TMEM185B, RP11-385D13.1, RP11-227H15.7, CEACAM5, EGLN3, IGKJ5, ARL6IP1, SPTAN1, CAPG, RAB6B, M6PR, SLC41A2, IGKJ4, SART1, RPL7P30,
CSTF2, OPN1MW3, SLC12A3, AURKAP1, TTLL11, NDUFAB1, MCPH1, RPL19P18, TNFRSF8, RABGGTB, RP4-583P15.14, UBE2E3, DCAKD, RPS18P9, LGALS8, PSMB10, ADAD2, CIB2, RP13-104F24.1, ANKRD13C, HPF1, SPATA31E3P, DUSP22, HMGB1P15, OR10Z1,
AMZ2, DUSP11, CLIP1, AOC4P, PSMA7, VILL, PPP1R14A, RNF144B, ZNF182, IL3RA, STAU1, NADK, SMIM14, PTP4A2, ANKK1, LIME1, RNF135, AC007389.2, AHI1, WDR20, LAPTM4BP2, KCNT1, AC092651.1, RPS4XP7, AMIGO3,
PKN2, OTULIN, ING3, CHMP3, ATP13A2, AC009302.2, DENND6B, TRDMT1, CYTH4, PDLIM2, STIM1, RP5-837I24.1, NEK3, PLXNA4, RPS20P35, KLRA1P, CYP4B1, DDX51, PRMT2, ESRP2, NAGK, AOC1, SLC36A3, CCDC107, ANKFY1,
CNBD2, SMIM31, NPM1P25, CFAP418, RP11-428L21.2, BMP3, RAET1K, TIMM8BP2, RPS15AP38, INSL4, DMC1, RP11-781P14.3, KIF1B, URB2, FAM89A, SLAMF1, TPR, DBP, ITIH1, MARVELD1, CYP2B6, TGFB1I1, STK33P1, SMPD4P1, ODC1,
IGKJ1, RPL17P49, ARL6IP1P3, KHK, STAG3L3, HSPB9, FAM151B, PIGX, EVA1C, NUP37, ZBTB18, RP1-281H8.3, C3orf86P, RP11-9L18.2, AADACL3, RP4-778K6.1, CTD-2301A4.1, MAPKAP1, CYP4F9P, APC, TIMM10B, FRMD8, PRMT7, SEPTIN3, AC074117.13,
ZNF408, PTGIS, ZNF221, LILRB1, RP11-455G16.1, TEKT2, POLR2G, TMEM70, SCN9A, FAM149B1, MIEF2, NUP107, PHEX, C1orf53, AC005077.8, CDS2, AHCYL2, LCN12, PLP2, EPHA2, MPG, LCP1, GOLGA6L1, PIAS4, MYOM1,
F8A2, RAB23, DNAJC3, NOP10, CNKSR1, MALL, EEF1A1P21, LENG9, TCEA1P2, LYRM2, RTL8C, HLA-DMA, TTC24, CALM1, FBXO33, NDUFB1, TMEM203, JAK1, FEZ2, EPHA3, SYAP1, ZFP37, ELOBP2, FYB2, IGBP1P1,
CTD-2218G20.1, LSM3, PIN1, RIMS3, ZNF343, CRYBB2, NFRKB, RP11-448G4.2, CACYBPP2, SLAMF6, AC006978.6, SMIM20, TTLL2, NACA2, FCF1, EPHB1, BCL2A1, TMEM132B, ISCA1P6, RAB36, ANKUB1, RPL27AP5, RNF121, THOP1, CASS4,
TMEM191B, RP11-244E17.1, RPUSD4, ANGEL1, EVI2B, BCO2, TMEM198B, HLA-DPA1, COX4I1, XAGE5, ATF7IP2, DHPS, NDUFA13, TUBG2, DPPA2, CAMKK1, RASL10B, SLC35H1, B4GALT1, DSPP, ANKRD36C, LILRA4, AC083899.1, ENSA, TOMM34,
SIK1, RBM27, AC024592.12, RPS15AP12, CD209, MED15P9, RP11-260N14.1, TMEM8B, ZSCAN25, POLD4, RP11-34P1.1, IFT70B, ZNF90, IL21R, SPOP, LDLRAD4, HNRNPA0, FDX1, STPG2, AC079834.1, LEPROT, RNF31, UNC13A, MZF1, RP11-505K9.4

Transcription factor: HMG20A (high mobility group 20A)
